Organism: Xenopus tropicalis
Source: Gene Ontology annotations
Aspect: biological process
Evidence codes: IBA biological aspect of ancestor

Genes annotated directly (1):
- slc25a1 (solute carrier family 25 member 1): involved in, IBA

GO term: mitochondrial citrate transmembrane transport
The directed movement of citrate, 2-hydroxy-1,2,3-propanetricarboxylate, into or out of a mitochondrial matrix.
Identifier: GO:0006843
Parent terms: is a citrate transport; is a mitochondrial tricarboxylic acid transmembrane transport
